GO term: cell-substrate adhesion
Species: Sus scrofa
Database: Gene Ontology annotations
Description: The attachment of a cell to the underlying substrate via adhesion molecules.
Identifier: GO:0031589
Parent terms: is a cell adhesion
Child terms with annotated genes: cell-matrix adhesion (79); substrate adhesion-dependent cell spreading (29)
Aspect: biological process
Evidence codes: IBA biological aspect of ancestor; IEA electronic annotation; ISS sequence or structural similarity

Genes annotated directly (3):
- SORBS1 (sorbin and SH3 domain containing 1): involved in, IBA
- SORBS3 (sorbin and SH3 domain containing 3): involved in, IBA
- VWF (von Willebrand factor): involved in, IBA; IEA; ISS

Genes annotated directly: involved in, IEA (13):
ATP1B2, CDH11, CORO1A, EPHB1, FAT2, ITGA2, ITGA5, ITGAV, ITGB1, ITGB3, LOC106504268, SMAD6, TEK

Further genes annotated to more specific terms (92):
- ITGA1 (integrin subunit alpha 1)
- SNED1 (sushi, nidogen and EGF like domains 1)
- FREM2 (FRAS1 related extracellular matrix 2)
- FER (FER tyrosine kinase)
- LIMS1 (LIM zinc finger domain containing 1)
- ITGA2B (integrin subunit alpha 2b)
- ITGB6 (integrin subunit beta 6)
- PARVG (parvin gamma)
- TECTA (tectorin alpha)
- RADIL (Rap associating with DIL domain)
- MUC4 (mucin 4, cell surface associated)
- SRCIN1 (SRC kinase signaling inhibitor 1)
- RHOA (ras homolog family member A)
- ADAM9 (ADAM metallopeptidase domain 9)
- OTOA (otoancorin)
- DDR1 (discoidin domain receptor tyrosine kinase 1)
- ADAMTS12 (ADAM metallopeptidase with thrombospondin type 1 motif 12)
- PARVB (parvin beta)
- ITGAD (integrin subunit alpha D)
- CTTN (cortactin)
- MICALL2 (MICAL like 2)
- ITGB4 (integrin subunit beta 4)
- ITGA3 (integrin subunit alpha 3)
- CD34 (CD34 molecule)
- FERMT1 (FERM domain containing kindlin 1)
- LAMB2 (laminin subunit beta 2)
- ILK (integrin linked kinase)
- NID2 (nidogen 2)
- CORO2B (coronin 2B)
- L1CAM (L1 cell adhesion molecule)
- PIP5K1A (phosphatidylinositol-4-phosphate 5-kinase type 1 alpha)
- TYRO3 (TYRO3 protein tyrosine kinase)
- THSD1 (thrombospondin type 1 domain containing 1)
- ITGA10 (integrin subunit alpha 10)
- ITGA6 (integrin subunit alpha 6)
- EMILIN1 (elastin microfibril interfacer 1)
- FERMT3 (FERM domain containing kindlin 3)
- LAMB1 (laminin subunit beta 1)
- SVEP1 (sushi, von Willebrand factor type A, EGF and pentraxin domain containing 1)
- RHOD (ras homolog family member D)
- MEGF11 (multiple EGF like domains 11)
- VWA2 (von Willebrand factor A domain containing 2)
- HOXD3 (homeobox D3)
- EMP2 (epithelial membrane protein 2)
- ITGBL1 (integrin subunit beta like 1)
- TSPAN11 (tetraspanin 11)
- PLAUR (plasminogen activator, urokinase receptor)
- LOC100519473 (mesothelin-like protein)
- LAMA5 (laminin subunit alpha 5)
- MKLN1 (muskelin 1)
- TAOK2 (TAO kinase 2)
- LAMB4 (laminin subunit beta 4)
- FRAS1 (Fraser extracellular matrix complex subunit 1)
- WHAMM (WASP homolog associated with actin, golgi membranes and microtubules)
- ITGB2 (integrin subunit beta 2)
- POPDC1 (popeye domain cAMP effector 1)
- BCR (BCR activator of RhoGEF and GTPase)
- PEAK1 (pseudopodium enriched atypical kinase 1)
- VTN (vitronectin)
- MSLN (mesothelin)
- CD63 (CD63 molecule)
- FREM1 (FRAS1 related extracellular matrix 1)
- EPHB3 (EPH receptor B3)
- FN1 (fibronectin 1)
- FGG (fibrinogen gamma chain)
- FERMT2 (FERM domain containing kindlin 2)
- ANGPTL3 (angiopoietin like 3)
- HPSE (heparanase)
- NID1 (nidogen 1)
- STRC (stereocilin)
- ITGAE (integrin subunit alpha E)
- RSL1D1 (ribosomal L1 domain containing 1)
- LAMB3 (laminin subunit beta 3)
- LAMC1 (laminin subunit gamma 1)
- EPHA1 (EPH receptor A1)
- ACTN3 (actinin alpha 3)
- NTN4 (netrin 4)
- ITGA7 (integrin subunit alpha 7)
- MEGF9 (multiple EGF like domains 9)
- TSC1 (TSC complex subunit 1)
- MADCAM1 (mucosal vascular addressin cell adhesion molecule 1)
- EPDR1 (ependymin related 1)
- CD96 (CD96 molecule)
- ITGB5 (integrin subunit beta 5)
- VCAM1 (vascular cell adhesion molecule 1)
- ITGAL (integrin subunit alpha L)
- SRC (SRC proto-oncogene, non-receptor tyrosine kinase)
- ITGA11 (integrin subunit alpha 11)
- ITGA8 (integrin subunit alpha 8)
- ITGB7 (integrin subunit beta 7)
- ZYX (zyxin)
- TIAM1 (TIAM Rac1 associated GEF 1)
